Relations of Homo sapiens SLC39A10 in curated interaction databases, through Pathway Commons

SLC39A10 interacts with ACE2 (BioGRID) [PMID 37499664]; ADORA2B (BioGRID) [PMID 33961781]; AQP3 (BioGRID) [PMID 33961781]; ARF6 (BioGRID) [PMID 34079125, 35844135]; ARL14 (BioGRID) [PMID 35844135]; ARL4C (BioGRID) [PMID 35844135]; AVPR2 (BioGRID) [PMID 33961781]; B3GAT1 (BioGRID) [PMID 34079125]; BRCA1 (BioGRID) [PMID 26831064]; BTNL9 (BioGRID) [PMID 33961781]; C11orf52 (BioGRID) [PMID 34079125]; C5AR1 (BioGRID) [PMID 33961781]; CA9 (BioGRID) [PMID 28692057]; CANX (BioGRID) [PMID 35271311]; CAV1 (BioGRID) [PMID 34079125]; CCNF (BioGRID) [PMID 36114006]; CCR6 (BioGRID) [PMID 33961781]; CD81 (IntAct) [PMID 32900848]; CDC42 (BioGRID) [PMID 31871319]; CENPO (IntAct/BioGRID) [PMID 26496610]; CFTR (IntAct) [PMID 36012204]; CLDN4 (BioGRID) [PMID 36237976]; CLEC2D (BioGRID) [PMID 33961781]; COMTD1 (BioGRID) [PMID 33961781]; CTDSPL (IntAct/BioGRID) [PMID 27880917].
SLC39A10 interacts with DCLRE1B (IntAct/BioGRID) [PMID 26496610]; DERL1 (BioGRID) [PMID 34079125]; DGCR2 (BioGRID) [PMID 33961781]; DHFR2 (BioGRID) [PMID 34079125]; DIRAS3 (BioGRID) [PMID 34079125]; DNAJC5 (BioGRID) [PMID 33957083]; EGLN3 (BioGRID) [PMID 26972000]; ELAVL1 (BioGRID) [PMID 19322201]; EPB41L4A (BioGRID) [PMID 34079125]; ERGIC2 (BioGRID) [PMID 34079125]; FGFR4 (IntAct/BioGRID) [PMID 35384245]; FLOT1 (BioGRID) [PMID 34079125]; GALNT6 (IntAct/BioGRID) [PMID 28514442, 33961781]; GJA1 (BioGRID) [PMID 34079125]; GJD3 (BioGRID) [PMID 34079125]; GP5 (BioGRID) [PMID 33961781]; GPR173 (BioGRID) [PMID 33961781]; GPR182 (BioGRID) [PMID 33961781]; GPR45 (BioGRID) [PMID 33961781]; GPR55 (BioGRID) [PMID 33961781]; GPR88 (BioGRID) [PMID 33961781]; GYPB (IntAct/BioGRID) [PMID 28514442, 33961781]; HCST (BioGRID) [PMID 33961781]; HLA-B (BioGRID) [PMID 33961781]; HLA-DRA (BioGRID) [PMID 33961781].
SLC39A10 interacts with HLA-DRB1 (BioGRID) [PMID 33961781]; HRAS (IntAct/BioGRID) [PMID 30194290, 30442766, 30639242]; HTR2C (BioGRID) [PMID 33961781]; IGDCC4 (BioGRID) [PMID 33961781]; KCNJ2 (IntAct) [PMID 32541000]; KCNK3 (IntAct) [PMID 36012204]; KIF18A (IntAct/BioGRID) [PMID 26496610]; KIF7 (IntAct/BioGRID) [PMID 26496610]; KRAS (IntAct/BioGRID) [PMID 30194290, 30442766, 30639242, 34079125]; LAMP1 (BioGRID) [PMID 34079125]; LAMP2 (BioGRID) [PMID 34079125]; LAMP3 (BioGRID) [PMID 34079125]; LAMTOR1 (BioGRID) [PMID 34079125]; LDLRAD1 (BioGRID) [PMID 33961781]; LGALS1 (BioGRID) [PMID 33961781]; LPAR1 (IntAct/BioGRID) [PMID 28514442]; LPAR2 (BioGRID) [PMID 33961781]; LPCAT2 (BioGRID) [PMID 33961781]; LRRC32 (BioGRID) [PMID 33961781]; LYN (BioGRID) [PMID 34079125]; MARCHF3 (BioGRID) [PMID 32614325]; MARCKS (BioGRID) [PMID 34079125]; METTL9 (BioGRID) [PMID 33961781]; MFSD4A (BioGRID) [PMID 33961781]; MYC (IntAct/BioGRID) [PMID 26496610, 36424410].
SLC39A10 interacts with NEK4 (IntAct/BioGRID) [PMID 25798074]; NRAS (IntAct/BioGRID) [PMID 30194290, 30442766, 30639242]; NRN1L (BioGRID) [PMID 33961781]; OCLN (BioGRID) [PMID 34079125]; OTULINL (BioGRID) [PMID 31056421]; P2RY10 (BioGRID) [PMID 33961781]; P2RY2 (BioGRID) [PMID 33961781]; P2RY8 (BioGRID) [PMID 33961781]; PTH2R (BioGRID) [PMID 33961781]; PTPRG (IntAct/BioGRID) [PMID 27880917]; RAB11A (BioGRID) [PMID 34079125]; RAB2A (BioGRID) [PMID 34079125]; RAB35 (BioGRID) [PMID 34079125]; RAB4A (BioGRID) [PMID 34079125]; RAB5A (BioGRID) [PMID 34079125]; RAB5C (BioGRID) [PMID 34079125]; RAB7A (BioGRID) [PMID 34432599]; RAB9A (BioGRID) [PMID 34079125]; RAC1 (IntAct/BioGRID) [PMID 31871319, 31980649]; RAC2 (BioGRID) [PMID 31871319]; RAC3 (BioGRID) [PMID 31871319]; RHOA (BioGRID) [PMID 31871319]; RHOB (BioGRID) [PMID 31871319, 34079125]; RHOC (BioGRID) [PMID 31871319]; RHOD (BioGRID) [PMID 31871319].
SLC39A10 interacts with RHOF (BioGRID) [PMID 31871319]; RHOG (BioGRID) [PMID 31871319]; RHOH (BioGRID) [PMID 31871319]; RHOJ (BioGRID) [PMID 31871319]; RHOQ (BioGRID) [PMID 31871319]; RHOU (BioGRID) [PMID 31871319]; RHOV (BioGRID) [PMID 31871319]; RNASEH2B (IntAct/BioGRID) [PMID 26496610]; RND1 (BioGRID) [PMID 31871319]; RND2 (BioGRID) [PMID 31871319]; RND3 (BioGRID) [PMID 31871319]; RNF128 (BioGRID) [PMID 32614325]; RNF4 (BioGRID) [PMID 29180619]; RPN1 (BioGRID) [PMID 34079125]; RPN2 (BioGRID) [PMID 34079125]; RPS6KA2 (BioGRID) [PMID 31678930]; S1PR1 (BioGRID) [PMID 33961781]; S1PR4 (BioGRID) [PMID 33961781]; SEC62 (BioGRID) [PMID 34079125]; SIGLECL1 (IntAct/BioGRID) [PMID 28514442, 33961781]; SLC25A3 (BioGRID) [PMID 33961781]; SLC39A5 (IntAct/BioGRID) [PMID 28514442, 33961781]; SMAD3 (IntAct/BioGRID) [PMID 26496610]; SPINT2 (IntAct/BioGRID) [PMID 26186194, 28514442, 33961781]; SPPL2B (BioGRID) [PMID 33961781].
SLC39A10 interacts with SPRING1 (BioGRID) [PMID 33961781]; ST3GAL1 (BioGRID) [PMID 33961781]; STX4 (BioGRID) [PMID 34079125]; STX6 (BioGRID) [PMID 34079125]; STX7 (BioGRID) [PMID 34079125]; TCF20 (IntAct/BioGRID) [PMID 26496610]; TCTN3 (IntAct/BioGRID) [PMID 26638075]; TGOLN2 (IntAct/BioGRID) [PMID 29568061, 35696571]; TMEFF1 (BioGRID) [PMID 26186194]; TMEM17 (IntAct/BioGRID) [PMID 26638075]; TMEM216 (IntAct/BioGRID) [PMID 26638075]; TNFRSF9 (BioGRID) [PMID 33961781]; TRIM25 (BioGRID) [PMID 29117863]; TSPAN15 (BioGRID) [PMID 33961781]; WBP1 (BioGRID) [PMID 26186194]; XRCC1 (IntAct/BioGRID) [PMID 26496610]; ZFPL1 (BioGRID) [PMID 34079125].